Organism: Homo sapiens
Source: Probes & Drugs

Targets (9):
- MEN1 (menin 1): biochemical pActivity 4.6
- RORC (RAR related orphan receptor C): biochemical pActivity 5.1
- HTT (huntingtin): biochemical pActivity 5.0
- FFP: biochemical pActivity 4.35
- KMT2A (lysine methyltransferase 2A): biochemical pActivity 4.6
- LMNA (lamin A/C): biochemical pActivity 7.15
- POLB (DNA polymerase beta): biochemical pActivity 4.05
- KDM4E (lysine demethylase 4E): biochemical pActivity 4.85
- NTSR1 (neurotensin receptor 1): biochemical pActivity 5.45

Compound: PD233981
